Microglial cell, Brain, Melanoma
Homo sapiens, CellMarker 2.0

Cell Ontology: CL:0000129
Papers: Invasive growth associated with cold-inducible RNA-binding protein expression drives recurrence of surgically resected brain metastases. Neuro-oncology 2021 (PMID 33433612) | In-Depth Molecular Profiling Specifies Human Retinal Microglia Identity. Frontiers in immunology 2022 (PMID 35371110)
Tissue: Brain
Condition: Melanoma

Marker genes (4):
- TREM2 (triggering receptor expressed on myeloid cells 2): experiment (PMID 35371110)
- P2RY12 (purinergic receptor P2Y12): experiment (PMID 35371110)
- TMEM119 (transmembrane protein 119): experiment (PMID 35371110)
- C1QC (complement C1q C chain): experiment (PMID 33433612)
